# Intestinal Neoplasms

Organism: Homo sapiens
Source: Harmonizome dataset CTD Gene-Disease Associations
Set type: disease
Association: gene-disease associations by manual literature curation
Measurement: association by literature curation

Genes (720):
PRKCA, BCL2, CTNNB1, APC, CDKN1A, CDKN1B, NR1H4, XPA, PRKCD, MUC2, BAX, PTGS2, IL2, IFNG, CCND1, PCNA, CYP1A1, STAT3, MYC, CYP1A2, TNF, IL1B, RB1, RELA, MMP9,
ALB, MAPK3, NFKB1, MAPK1, GSK3B, TP53, CASP3, HSPB1, NOS2, JUN, PARP1, CCNB1, AKT1, CDK1, HMOX1, SOD1, PCK1, HRAS, IGF1R, DHFR, IL4, PTGS1, IL6, FN1, BBC3,
CAT, FAS, CYP2E1, MMP2, CDH1, CD44, SLC16A1, TK1, CCNE1, COL1A2, MAPK8, EGF, ETS1, NQO1, SLC3A2, CCNA2, SPARC, CYP1B1, NFKBIA, STX3, CDK2, COL2A1, CCPG1, TIMP3, XRCC1,
MKI67, GPX1, IL10, SCD, CDKN2A, EDN1, CCN2, DNMT1, G6PD, SOD2, DDIT3, PPARA, TIMP1, CEBPB, CAPG, CCND2, COL5A2, KRT5, GSR, CPT1A, MCM2, UCP2, TGFB1, OPA1, MAPK9,
FOS, MMP10, SLC2A2, GCLC, MAPK14, RXRA, VEGFA, CDK6, PHIP, MSH6, CCL5, PTK2, NFE2L2, SOX9, AKT2, GJA1, EGFR, ANXA1, TFRC, SAT1, SREBF1, CASP8, BAK1, GADD45A, ME1,
SLC25A10, KPNB1, DST, NPC2, CDK4, SERPINB2, KRAS, VCAM1, CPSF6, SP1, CCL2, ACTA2, CAV1, CXCL8, CYCS, MMP3, UBE2C, CSK, TNFRSF10B, HIF1A, PPARGC1B, SOCS5, POSTN, GSTP1, ADH1A,
IFNAR2, SNRPD1, IL1A, NAP1L1, SPRY1, ICAM1, UGT1A1, ARRDC3, ALDH3A2, SEC63, XRCC5, CYP2C9, CREB1, MPO, LDLR, GSTM2, PPARD, JUND, FHL2, TGFBR2, MAP2K1, CYP4B1, RFC2, PRPS1, LDHA,
PPP3CA, MCM7, CASP6, PRKCE, MMP1, LEP, GLS, NOS3, PIR, SMAD3, APOA1, TOP2A, MBNL1, EIF5, SELL, THBS1, CASP9, VAMP8, BIRC5, PPARG, STAT1, DUSP6, ACACA, XDH, MAP2K2,
ANXA4, BIRC2, HPRT1, NME1, SLC19A1, PECAM1, ARC, TXNIP, MMP7, KLF5, CCND3, SKIL, H4C3, ADIPOQ, IGFBP4, TMPO, COL3A1, PPP1R15A, INSIG1, SERTAD1, GOLGA8A, DENND2C, COL1A1, COL4A1, TCF7L2,
GART, RANBP1, ALPL, ABCC2, TNFSF10, AHR, HNRNPU, SDS, EEF1A1, RBP1, GRN, NCF2, BUB1, MCM4, NET1, MXI1, MSH2, ALDH3A1, CORO1A, CTSB, CDCA7, BUB1B, APP, ATF1, ELF2,
MAP4K3, BCCIP, YME1L1, ID2, UGT1A6, UNG, CD14, EGR1, PLK2, SOX7, GCLM, FANCD2, F8, DCXR, EIF4A2, ANP32A, TP53INP1, AKR1C3, HDAC1, ENPP2, SQSTM1, BHLHE40, HES1, HOXA1, ENPP1,
IRF9, IL12B, AIFM1, PLIN2, ATF3, IVNS1ABP, SRSF2, IFIT2, RAB1A, CDH11, SMC2, PAFAH1B1, RBP2, ASPH, BYSL, GNB4, CASP1, ITPR1, CITED2, PLSCR1, PA2G4, AK2, MSMO1, EFEMP1, MCM6,
IGF1, AIF1L, RAB8A, LGALS3BP, PRMT7, GGT1, GSTA4, TYMS, HSPE1, NR4A1, INS, BRCC3, PROCR, MBP, RHOB, ABCC1, F2R, MT2A, ACTG2, SNAI2, PGF, HSPD1, DNER, RCBTB2, MEOX1,
P2RX5, BIRC3, SULF2, ABCD3, HNRNPC, MTAP, TMTC4, C1QTNF4, EBP, GSTA3, GSTT1, DUSP10, EIF1AX, TJP1, SRSF6, LOX, MIR22HG, RYBP, CLEC11A, SNRPA1, RND1, SLC2A1, NUCLEOLIN, SERPINE2, TFPI,
RFC3, GMNN, RAD17, BMP2K, SMYD3, EEIG1, CEBPG, SOCS1, RASD1, CASP7, SNRPA, KLHL24, POLE2, PFKP, PLAT, IL18, GDF15, H2AX, PTEN, MAFF, BNIP3, VASP, RGS2, CYP2C19, PLEKHB1,
MORF4L2, WDR4, FAR1, PSMD7, GLUL, IL15, UPP1, PENK, RAD51, ALDH1A2, DUT, DEGS1, PKP4, EOMES, REV1, CDC20, GPX2, RARA, CYBA, ARNT, ADM, AKAP12, HELLS, SDC1, CKM,
PTPRR, SRI, CCDC80, SCAMP1, MCL1, ANXA5, PROM1, CRYAA, POLR3K, ZMYND8, NRIP1, ADCY9, TBK1, IRX3, LBP, E2F8, WT1, XIAP, TGM2, PRC1, SFPQ, RBP4, PPARGC1A, ALDH1A1, ASNS,
TXN, ENAH, ACAD9, ODC1, RRM2, IRS1, MDM2, ANGPTL4, PTPN1, HNRNPL, CDC45, CD81, EFHD2, NFKB2, TCF4, TKT, VWF, ACTG1, CCNB2, ACOX1, HS3ST1, AFP, FASN, FBXO9, CCN4,
H2BC5, CTSC, PDIA4, GPX3, TFAM, MMP11, SLC25A13, TGFB2, TSHZ1, LHB, MAP3K1, AFG2A, PLA2G2A, UCP1, STC2, ACAN, RHOBTB1, MACF1, SOCS3, CPD, DDAH2, EIF4E, SERPINE1, XAF1, TDG,
SLC22A7, FNDC3B, CENPU, CRYAB, PTHLH, ABCC5, CPT1B, NUPR1, IKBKB, ESR1, SLC20A1, SKP2, TTR, F3, H1-10, GSPT1, PRKCI, ARID5B, XBP1, ERBB2, IRS2, GSTT2, LDHB, TRIB3, NRTN,
DUSP14, LCN2, GSTM3, SLC30A1, KLF10, HMGCR, RDH11, PPM1B, CLIP1, DESI1, CDC42, GPT, MANF, CDKN2C, CYFIP2, CXCR3, SRSF3, NOG, TCF3, PPP1CB, DKK3, PMAIP1, TF, DCN, JAK1,
NME4, HNRNPA3, HOXB5, LRRFIP1, KCNH5, TIMP2, MYO5A, CTSD, MGLL, LGALS8, RPS3, RPS2, POLA2, LGMN, IFI44, TNC, TNFRSF10A, SLC22A5, ANXA3, GHR, ACLY, LRAT, RPS3A, NASP, DSC2,
HSPB6, PSMC3IP, CYP24A1, GLIPR1, FZD7, SPSB1, RPL23, UGT1A10, HNF4A, NUDT21, BTG4, ASPNAT, ECM2, CCNC, LMTK1, CRISPLD2, NCOA1, ELOVL6, BTG1, ARHGDIB, NEDD4, CCR2, KLF4, ERCC1, SELENOP,
AKR1B10, FOXO1, TSC22D3, G0S2, TOP2B, COL4A2, TTC3, AGR2, ATF2, CDC6, ALDOA, HSPA4, CEBPA, NAT1, PDGFRA, CA4, KRT7, C1QTNF3, H19, TSR1, RAF1, UGT1A8, LSS, TRPV1, TP53I3,
NRP1, GDA, HNRNPH1, COL12A1, HPGD, DPYD, SLC22A2, CYP19A1, FDPS, H3-4, BGN, LAMC1, BDH1, CNN3, CNN1, AURKA, GSS, PAK1, ZHX1, PWP2, NEK9, SEC23IP, RBM43, SRSF4, POLR1C,
NOTCH1, RAMP1, SERPINB5, CRYZ, LY6E, IDI1, DNAJB1, RRM2B, SOX2, ROCK2, TMSB4X, SRC, TPD52, UMPS, MYLIP, SLC2A3, UBAC1, IPO11, TAGLN, FUS, LYZ, H3-3B, YWHAB, IER5, HMGCS2,
PGD, NGF, PTGIS, OAT, EIF1AY, PRPF18, MYL3, CCDC50, SNX4, TCF19, ACKR3, FDXR, HSPA8, PLK4, FDFT1, SQLE, TOB1, RBBP4, PDXK, COQ8A, DLD, CD36, PKDCC, VANGL2, E2F6,
DHX15, LPAR6, ARID1B, HOXA13, ANKRD46, RARS1, ANKRD44, NOLC1, SRM, NINJ1, TMEM97, SULT1A1, IL5, NR3C1, PRNP, MIF, BAD, SHH, AKAP9, FBXO5, POLA1, XPC, ABCC3, CREBBP, TLR4,
ZNF589, CFL2, KRT6A, ST6GALNAC5, EXOC3, WTAP, NRAP, RALB, FOXA2, MFNG, LTBP3, PSMA2, CRABP2, KAZALD1, SERPING1, NUCB2, SLC35G1, MFSD1, PSRC1, LGALS3

Link: http://ctdbase.org/detail.go?type=disease&acc=MESH:D007414
